Organism: Candida dubliniensis CD36
Source: Gene Ontology annotations
Aspect: molecular function
Evidence codes: IEA electronic annotation

Genes annotated directly (1):
- RPB4: contributes to, IEA

Genes annotated directly: enables, IEA (15):
CD36_04970, CD36_21470, CD36_30900, CD36_45240, CD36_46530, CD36_54590, CD36_71980, RPA12, RPA135, RPA190, RPB11, RPB8, RPC11, RPC40, RPO21

Genes annotated directly: enables, IEA | contributes to, IEA (6):
CD36_01460, CD36_12000, CD36_42900, RPC10, RPC19, RPO26

GO term: DNA-directed RNA polymerase activity
Catalysis of the reaction: nucleoside triphosphate + RNA(n) = diphosphate + RNA(n+1). Utilizes a DNA template, i.e. the catalysis of DNA-template-directed extension of the 3'-end of an RNA strand by one nucleotide at a time. Can initiate a chain 'de novo'.
Identifier: GO:0003899
Parent terms: is a 5'-3' RNA polymerase activity
